# MHC class Ib protein binding, via antigen binding groove

Organism: Macaca mulatta
Source: Gene Ontology annotations
Aspect: molecular function
Evidence codes: IEA electronic annotation

Binding to a major histocompatibility complex class Ib molecules via the antigen binding groove.

Genes annotated directly (2):
- KLRD1 (killer cell lectin like receptor D1): enables, IEA
- CYRIB (CYFIP related Rac1 interactor B): enables, IEA

Identifier: GO:0023030
Parent terms: is a MHC class Ib protein binding; part of MHC class Ib protein complex binding
